# LHX6 (LIM homeobox 6)

Organism: Homo sapiens
Source: ChIP-Atlas target genes
Method: ChIP-seq peaks within 5 kb of the transcription start site, averaged over public experiments; at most 1,000 genes are listed

Genes ranked by mean peak score (15):
MAMDC2, SCGB1C1, CIMAP1A, SCGB1C2, COL23A1, LCN2, RABL2A, OR2T1, ISG15, AGRN, EPN1, SOX6, NPY, CXCL12, ERBB4
